Organism: Macaca mulatta
Source: Gene Ontology annotations
Aspect: biological process
Evidence codes: IEA electronic annotation

Genes annotated directly: involved in, IEA (4):
- CCT2 (chaperonin containing TCP1 subunit 2)
- CCT4 (chaperonin containing TCP1 subunit 4)
- DKC1 (dyskerin pseudouridine synthase 1)
- TCP1 (t-complex 1)

GO term: positive regulation of telomerase RNA localization to Cajal body
Any process that activates or increases the frequency, rate or extent of telomerase RNA localization to Cajal body.
Identifier: GO:1904874
Synonyms: up regulation of telomerase RNA localization to Cajal body; up-regulation of telomerase RNA localization to Cajal body; upregulation of telomerase RNA localization to Cajal body
Parent terms: is a positive regulation of biological process; is a regulation of telomerase RNA localization to Cajal body
Regulates: positively regulates telomerase RNA localization to Cajal body
